Organism: Homo sapiens
Source: Enrichr library Rummagene signatures
Set type: gene sets mined from supplementary tables of open-access papers
Resource: https://rummagene.com/

Labelled down (58):
- ACIN1 (apoptotic chromatin condensation inducer 1)
- CHERP (calcium homeostasis endoplasmic reticulum protein)
- CWC15 (CWC15 spliceosome associated protein)
- DDX23 (DEAD-box helicase 23)
- DDX42 (DEAD-box helicase 42)
- DDX5 (DEAD-box helicase 5)
- DDX6 (DEAD-box helicase 6)
- DHX15 (DEAH-box helicase 15)
- DHX16 (DEAH-box helicase 16)
- DIS3 (DIS3 exosome endoribonuclease and 3'-5' exoribonuclease)
- EFTUD2 (elongation factor Tu GTP binding domain containing 2)
- EIF4A3 (eukaryotic translation initiation factor 4A3)
- ENO1 (enolase 1)
- EXOSC10 (exosome component 10)
- EXOSC2 (exosome component 2)
- EXOSC3 (exosome component 3)
- EXOSC4 (exosome component 4)
- EXOSC6 (exosome component 6)
- EXOSC8 (exosome component 8)
- EXOSC9 (exosome component 9)
- HNRNPM (heterogeneous nuclear ribonucleoprotein M)
- HNRNPU (heterogeneous nuclear ribonucleoprotein U)
- HSPA1B (heat shock protein family A (Hsp70) member 1B)
- HSPA8 (heat shock protein family A (Hsp70) member 8)
- HSPA9 (heat shock protein family A (Hsp70) member 9)
- HSPD1 (heat shock protein family D (Hsp60) member 1)
- LSM4 (LSM4 homolog, U6 small nuclear RNA and mRNA degradation associated)
- PCBP1 (poly(rC) binding protein 1)
- PLRG1 (pleiotropic regulator 1)
- PRPF19 (pre-mRNA processing factor 19)
- PRPF31 (pre-mRNA processing factor 31)
- PRPF40A (pre-mRNA processing factor 40A)
- PRPF6 (pre-mRNA processing factor 6)
- PRPF8 (pre-mRNA processing factor 8)
- PUF60 (poly(U) binding splicing factor 60)
- RBM17 (RNA binding motif protein 17)
- RBM25 (RNA binding motif protein 25)
- RBMX (RNA binding motif protein X-linked)
- SART1 (spliceosome associated factor 1, recruiter of U4/U6.U5 tri-snRNP)
- SF3A1 (splicing factor 3a subunit 1)
- SF3A2 (splicing factor 3a subunit 2)
- SF3B1 (splicing factor 3b subunit 1)
- SKIC2 (SKI2 subunit of superkiller complex)
- SKIC3 (SKI3 subunit of superkiller complex)
- SKIC8 (SKI8 subunit of superkiller complex)
- SNRNP200 (small nuclear ribonucleoprotein U5 subunit 200)
- SNRPB (small nuclear ribonucleoprotein polypeptides B and B1)
- SNW1 (SNW domain containing 1)
- SRSF1 (serine and arginine rich splicing factor 1)
- SRSF10 (serine and arginine rich splicing factor 10)
- SRSF7 (serine and arginine rich splicing factor 7)
- TCERG1 (transcription elongation regulator 1)
- THOC2 (THO complex subunit 2)
- U2AF1 (U2 small nuclear RNA auxiliary factor 1)
- U2AF2 (U2 small nuclear RNA auxiliary factor 2)
- U2SURP (U2 snRNP associated SURP domain containing)
- USP39 (ubiquitin specific peptidase 39)
- XRN1 (5'-3' exoribonuclease 1)

Set: PMC9297571-12885 2022 9880 MOESM3 ESM.docx-0-Supplemental Table 3 Proteins Indentified By circRNA Pull Down Assay
Study: PMC9297571
